# thermosensory behavior variant

Organism: Caenorhabditis elegans
Source: WormBase phenotype annotations

Variations in behavior that is dependent upon the sensation of temperature, compared to control.

Genes whose perturbation gives this phenotype (3):
- flp-14 (KHEYLRF-amide 4): (allele) WBPaper00062091
- frpr-19 (G-protein coupled receptors family 1 profile domain-containing protein): (allele) WBPaper00062091
- ceh-14 (LIM/homeobox protein ceh-14): (allele) WBPaper00042307

Further genes annotated to more specific terms (42):
ttx-1, eat-16, pde-2, trpa-1, pkc-1, skn-1, gcy-18, odr-3, gcy-28, ttx-3, ola-1, lin-11, gcy-8, glc-3, F43D9.8, dhs-4, sip-1, nlg-1, pde-3, klp-18, lnp-1, eat-4, cmk-1, tax-2, maco-1,
crh-1, pde-1, dgk-2, kcc-3, hsp-16.41, pde-5, tpa-1, gpx-7, npr-34, ttx-7, dgk-1, srtx-1, fem-2, ttx-2, tax-4, cng-3, egl-8

Identifier: WBPhenotype:0002512
Parent terms: is a organism temperature response variant; is a organism behavior variant
Child terms with annotated genes: thermotaxis variant (42)
